# layer 3 of PCx

Organism: Mus musculus (genes given as human orthologs)
Source: Harmonizome dataset Allen Brain Atlas Adult Mouse Brain Tissue Gene Expression Profiles
Set type: tissue
Association: gene-tissue associations by differential expression of gene across tissues
Measurement: gene expression by in situ hybridization

High expression (803):
FBXO22, HECW2, RPF2, JDP2, SMTNL1, QTMAN, RASSF3, SORL1, STARD8, TMEM14A, DPP8, RNF214, GABRA1, KRT77, SAFB, AMMECR1L, HERC3, DACT2, PEX11G, H2BC7, UBE2G1, EFNB1, RETREG2, CDC27, POP1,
JSRP1, LMTK2, EPOP, DLG1, TNNT3, RBM5, CCDC9, RAB6A, SLC39A1, MAGI2, BMP1, KCNB1, ACAP1, PPP1R37, SLC4A11, NECTIN3, TRAK2, KATNAL1, CTU1, UNC50, HPGDS, SLC25A53, NCDN, BANP, PAK1,
AGMAT, CILK1, FOXO3, CAMTA2, DYM, TMEM132D, EGLN1, IGFN1, OLFM2, PRICKLE2, EXT2, PREX1, DMTN, KLHDC1, MLIP, BNIP5, CHRM3, ABHD14A, CAV2, CAMSAP2, NQO1, CCNT1, BRSK1, STK25, PLEKHA4,
CATSPERZ, CACNG2, ADAP1, MYO18A, DCTN6, FADD, EPB41L2, CHRND, RBP2, LTB, ARPP19, ZDHHC8, RGS4, CLEC4F, PAF1, RNF146, COMMD3, ABCD2, TPI1, EIF3C, KPNA6, GSC2, FKBP15, CYRIB, WDR26,
MAN1A2, GIPC1, LNPK, PLA2G4E, C5orf34, SRPK2, PCLAF, TIPE2, AMD1, MRPL40, RAB17, RAPH1, BRWD3, EIF4EBP1, IMP3, ZBTB45, RTL1, OVOS2P, ATP6V1G2, TM4SF5, PDE8B, NOB1, SUSD4, UTP25, GSDMA,
MPRIP, STAMBP, LRRC4C, USP7, E2F3, TMEM42, MPIG6B, MIB1, DPEP3, GATAD2B, IPO7, DNAJB5, BRD7, LRRC57, ACSM3, BSN, DLGAP3, UTS2R, ITPA, UBE2C, OR52H1, RPAP3, CDK9, PADI3, HOXC12,
STARD3, OSGEP, LSM6, VPS26C, TRUB2, TPD52L2, GAPVD1, SUGCT, GIPR, IGFBP6, ARID4A, HMX2, ZNF830, CRY2, DHRS3, CRYBB1, PEBP1, SPATS2L, SPAG5, CCNG2, LRWD1, ELOA, LRRC41, CEBPD, ATXN1,
DDX19A, METTL3, RNF145, CDK11A, GCA, TTLL11, PACSIN1, CYB5D1, SYTL2, RARS2, STEEP1, IL13, NOC4L, PCDHB4, VGLL4, GIMAP6, TMEM86A, KIAA0319, ABRACL, NDRG3, MAPK4, HOXD12, GPR160, DSN1, STAP1,
MAP9, TBC1D20, RORB, CLBA1, GRIA3, IGSF5, NME7, RAD51, TPR, FSCN1, OPCML, EXTL1, GPR158, LY6E, SPOP, FSTL4, PSMB3, TGM4, HS6ST3, UQCC2, ZNF280B, ERCC6L2, CUEDC1, TLNRD1, C7orf25,
HPS6, SETD2, DNASE1L1, SYNPO2L, LIMD2, SPRED1, MYO1B, DUSP18, ARFGEF3, CBFA2T2, SEC13, CDK10, TSGA10IP, CCND1, TLCD3A, BAG5, VPS50, MRPS17, SOAT2, RBM7, CDK17, POLR3H, ANK3, URB1, RBM34,
ADRB1, AFAP1L1, SPP2, ASPSCR1, TNRC18, ACRV1, RILPL2, NMD3, XRCC4, RALY, CREB3L4, PNISR, TG, AGXT, PDZRN3, ADAM18, SRSF6, TMEM68, IER5L, PAK6, NOP2, PRRG3, DPF1, MTX1, ANGEL1,
KIAA1549L, OTUD7B, EID2, WNT9A, SH3PXD2A, FAM110D, LARS1, TAF5L, OLFM1, LMBRD2, CFAP36, MIMS2, GNRHR, DPP3, R3HDM1, IL12B, TET3, ABL1, EIF2AK2, IRF2, PANK1, NETO2, MAP4K1, XAB2, SEMA3G,
YKT6, MTFR1L, ZNF239, XPO5, CACNB3, NUDT3, IL23A, RBBP4, METTL25B, ADAT1, CRACR2B, GPR20, DCAF5, TMED6, IRF2BP1, SLAMF6, TMEM196, TM9SF3, NECTIN2, ARFGAP3, ZNF76, PPM1L, GADD45A, TMPRSS11E, DBR1,
MAPK11, H2BC17, CAPN5, SNX9, SNW1, NDFIP2, BICDL2, DHH, TOMM40, FGA, ENC1, CCDC92, KLHL41, G2E3, TMBIM4, PIK3R5, B4GALT6, USP30, F2RL1, PGBDF, RPP25, ULBP1, CACNG3, RFC5, TMEM151A,
SOS1, TSNAX, SNAP25, BMF, COQ9, MYO9B, ACVR1C, NDUFAF3, PCK1, CTDNEP1, TFAM, PCDHB15, KLK5, DHX38, GNL2, RNASEH1, MBOAT2, ARNT2, GGA1, RPS6KA3, FAM124A, SELENOK, MAST3, VIRMA, SLC35D4,
DYNC1H1, LOC101928220, TIMM17B, CA11, BRINP1, PLA2G4B, UNC13A, BLNK, ATG4C, IFFO2, ZBED3, SINHCAF, UBTF, MFAP1, C2orf80, CNPY4, MAD2L2, CLEC18B, ROM1, ZNF22, UBL4A, CHKA, CALHM6, CCHCR1, TVP23B,
USP44, CD72, CELA2A, HEBP2, CSNK2A1, SRM, FZD3, ACAD10, TOE1, HOXA3, WDR12, B3GNT7, ARIH2, SKAP2, DOLPP1, CNTN3, HSPA2, TMEM215, ORC6, ID2, PDK1, ZNF180, HMGCL, SV2B, NCAPG,
RANBP3, FAM167B, SGSM3, GGT6, NCOR2, CNEP1R1, ARL15, MED25, COMMD4, MAN2A2, ARHGAP9, CLDN17, VTI1A, RFLNB, IFRD1, BRIP1, SACK1G, ZC3H18, KDM5C, DEF6, BOD1, KCNN4, KNSTRN, NFATC4, PITX1,
CD8A, PROKR1, RELCH, TSPAN5, EMP2, BRSK2, YWHAH, ZNF697, ARHGAP15, PCK2, SERP2, TECPR2, JMJD4, TTI2, ZNF771, KRIT1, C17orf67, RXYLT1, COCH, PCSK2, FNTB, MAGI3, CHAC2, NMRK2, IRF2BPL,
POFUT3, GSG1L, ZNF507, CFAP276, TRPM8, TOP2B, MYSM1, SPRY2, CNTF, AKIRIN1, PADI4, MIDN, ADAD1, KRT82, ARK2C, TRIM11, TBC1D30, DMRT2, STX1A, PCGF2, VPS37D, ENPP2, DCTPP1, ZFYVE27, VASN,
LGI1, ZNF282, HABP2, TMEM109, TRIM54, RASAL2, TMEM138, KRT24, PDCD4, ZNF446, CCDC166, PPP1R3F, EFNA5, LDHA, PHF8, DLGAP2, CHMP7, ANXA11, FOXN4, FBXO41, NUDT5, PSRC1, CA5A, UPB1, NEIL3,
ZMYND8, MRAS, BLM, KIF21B, TCOF1, BBIP1, AP4S1, RAPGEF1, EED, C11orf68, VPS8, CLPS, SDR42E1, TSPAN14, BKGD, XTBD1, CCAR2, FKBP5, WHR1, FMO5, ZNF23, MYL1, FBXW7, SPRYD7, EVC2,
SLC12A5, FRMD6, RNF38, NLN, MPV17L, UVRAG, WDR83, DNASE2B, FGF8, MDH1, EDEM2, CEACAM19, NOL4, STUB1, S1PR4, FERRY3, WDR82, CDCA8, LAMP5, ACP3, PTK2, MELK, GOLGA2, BAZ1A, SLC9A9,
GAB2, VGF, MIEF1, DPP10, UBR3, SSB, MYL2, OBP2B, CCDC88A, NR4A1, ICAM2, SEL1L3, GCAT, OR10S1, U2AF2, ARHGEF25, CACNA2D1, SSR4, ASGR2, MYLK3, CASC3, PAM, BLTP3B, FST, CIMIP2B,
CCDC18, DHRS9, BUD13, NCKAP1L, TNFRSF11A, PSMB10, RBM15B, SRPK1, FAAH, GID8, ROBO3, IL18, ADAM20, GDF6, LALBA, ATXN2, SBNO1, SMAD3, TPPP, LSR, BRF1, GPAM, DHRS7C, CABLES1, CD7,
CGGBP1, ZNF281, RCOR1, RHBDF1, ADTRP, MGAT2, SHISA5, ABCB6, MYO9A, APBA2, ZC3H3, FPGT, HKDC1, RGMB, WASHC5, SNAI1, UBTD2, LTK, DTWD1, CADM4, TOMM22, DNAJC8, GOLGA7B, BET1L, ACER1,
TTC8, STIM2, INPP5D, ZIC4, TMEM263, LACTB, ABHD6, ZNF12, FMR1, RIPOR1, WASF2, CD200R1L, FANCG, MAP3K10, RRAGD, PPM1H, LINGO2, LIN7B, GUCY1B1, CWC27, ZNF382, TMOD4, LYRM1, RASL11B, AKR1C4,
KLHL42, DR1, LIN7A, KCNS2, CCDC73, PROCR, KCTD16, PURB, TTLL1, IL1RAPL1, DPH1, MAK16, LARGE1, APOB, BCL9, GATAD2A, PRR3, PRICKLE1, PTN, PDXP, TTC23, EGR2, DUSP9, GRK4, RITA1,
GUCY1A1, INTU, NAGPA, BSND, OXSM, TEP1, RAB1A, PTPRJ, CDH26, YPEL3, LRRC56, SEC61A1, CABP5, SOX30, KSR1, DUSP6, LZTS3, VNN1, METTL13, ARHGAP30, MTARC2, JMJD1C, IL17RA, PPP1R3C, ARNT,
MRPL55, ZNF334, POLI, CLIC1, ELL, CDPF1, CCR9, CDCA3, ZGPAT, HOXD13, LCN12, PDP1, HNRNPF, PPME1, LUC7L2, GPR34, STAC2, PUM2, SETD3, ROMO1, MMADHC, DCAF12, OCIAD2, ELAPOR1, RHOB,
PWWP2A, POMGNT2, NOXA1, DCBLD2, TAS2R16, PRPF39, CADM2, GATA6, RNMT, PITPNM2, RHBDL1, NAA20, BORCS6, ZNF436, SPECC1L, FBXO46, CDC26, SLC46A3, SLC30A4, HTR3A, POLR2E, SH3BP2, RANBP9, LRRC73, UCP1,
MLPH, SNTB2, ZC3H10, ZCCHC3, CKMT2, HCFC2, IMMP2L, USP49, IKZF5, TRAPPC6A, USP10, BLVRB, FOXK1, SLC2A13, PLA2G2E, TNFRSF19, UCHL5, APBA3, GTF2H4, GAL3ST1, TESK1, GPBAR1, PAK5, NUDT16L1, IRGQ,
DHPS, SEC14L1, INHA

Low expression (775):
MARVELD3, ATP2C2, TXNIP, B4GALT4, IL13RA2, SLC13A2, QKI, RAB34, SVOPL, IL22RA1, FFAR2, ANKRD29, YDJC, TFF3, ARHGAP6, SLC18A1, ABCA9, RYR3, TMX1, PDE1C, ANKUB1, IL1B, PGM1, KRT28, ENKUR,
NTS, ATIC, SLC22A2, HOPX, FGFR1, BNIPL, PBX3, CAPS2, AVIL, ABCB10, GPR65, MEP1B, UBN2, NACA, CPA6, CDK1, TSHB, C4orf51, LRRC18, GFUS, RCBTB2, SLCO3A1, RFTN1, CRB1, C1QL2,
PLEKHB2, NDRG2, BPIFA1, GALNT17, NCS1, UBE2L3, ATP2C1, MGMT, IGFBP3, PCSK6, OR6S1, HAND1, BTNL9, JUP, JMJD8, NTF3, YTHDF2, ELOF1, LOC730159, LRIG1, EHD4, LIMK2, LRRC8A, WSCD1, MALL,
SERPINB1, JUND, GFRA1, TUBE1, CD44, KCNJ13, CAPN13, NLRC5, UBD, FA2H, RBM4, ADCY5, CHST2, DPYSL3, CLDND2, S100A16, AMN, CHRNB1, SEMA6D, NOTCH3, SLC25A5, SLC25A3, IL4I1, RASGRP3, GMPS,
POLR2M, CR2, PAIP2B, ATP6AP2, TARS2, CCT4, AGPAT3, ARL6IP1, KLKB1, CTSV, INSIG1, OSR2, TPPP3, ARHGEF10, PTDSS2, CMTM5, NAPEPLD, PTGES3L, VSX2, ABCD3, CDC73, SPAST, C1D, RCN2, ZAN,
CCDC6, NRSN2, GLTP, SPATS1, SLC25A22, IL17RB, NFYC, TPST1, TMEM63A, SLC38A1, ABAT, SLC8B1, FAM161A, CD81, EPHB1, NEDD9, GLUD1, FBXL13, HDAC11, PACS2, CANX, DLL1, SLC34A1, ATP2B3, NCOA4,
CHD6, ABCA13, HS6ST2, MS4A3, PLOD1, FADS1, AKNA, CD164, AMPD3, IL17RC, PRKAR1A, MGAM, MAG, CRTC3, PCBP3, SHCBP1L, EVI2A, DGAT1, HIGD1A, IP6K2, SMIM14, PIK3R3, WDFY3, VDAC3, WSB1,
PRIM1, ZBTB20, RNF13, FZD8, TMEM163, CDS2, C16orf95, SLC36A4, FBXW10, PDXK, PDE9A, ENTPD2, MRPS7, MAPRE3, CYP2J2, POFUT2, ZDHHC11, SLC5A3, DRD2, INPP5B, BTC, ISOC1, OLIG1, RNASET2, UCKL1,
CBX3, FASTKD1, CST6, FCGRT, SLC6A4, S100B, TKTL1, ATP6V0B, GRB10, CNPY1, ITSN1, WNT8A, SLC9B1, SNURF, PDGFRB, CRABP1, TULP4, GTF2IRD1, WDR1, THSD7B, GOT2, COPE, CDH24, SLC45A2, TNFRSF21,
PLAC8, BLCAP, EMP1, ABHD4, CDK18, METTL26, HLA-DQA1, PAK2, ARRDC3, RND3, PRR18, RNF34, CD99L2, ZNF219, ABCA12, MOK, CDC25C, DIS3L, GARS1, NDRG1, RPL4, GSDME, CARHSP1, BCAT1, SERINC3,
BSG, LRRC72, DENND5A, GSTP1, SLA, ARHGAP35, DOCK5, S100A3, TEKT4, A2M, SMS, ENPP4, SLC6A12, DCN, HDGF, ATN1, CDC42BPG, DCLK2, KRT14, TSPAN4, MORF4L2, UBE2V2, DNAJC18, VPS35L, POLR3E,
PUF60, MTCL3, EXOSC1, CA2, ITGB2, MYBL1, GDPD5, NCAM1, FIGNL1, SPOCK2, MOG, TIMP1, KCTD9, INPP4B, DBX1, NDUFS3, LPAR1, HOXB13, TGFB2, PARD6G, ELOVL6, ACTBL2, PDLIM2, TMEM205, GPR161,
MAPK3, LRSAM1, ATP6V1E1, CELF4, MYBBP1A, QDPR, ALDH3B1, SLC22A4, IL15RA, CHCHD10, TUBA3E, HTR2C, TRPM2, MRPL20, ADAMTS1, CLCN3, VPS35, GOLGA7, TUBB3, PCP4, NGDN, ANO6, ADCYAP1R1, PIK3C2B, BATF,
TMEM184B, LY6G5B, PMCH, GLB1L3, PLEKHG1, DRG1, SMIM20, ELMO3, ZNF618, DOP1A, AKAP8, BRCA1, MAFK, BCAS1, ACAT1, SUV39H2, TMEM9, HEATR5B, TYR, ETNK1, HECTD4, CXCR4, ARHGAP36, GPR137, FRMD4B,
SEC61G, SPON1, NICN1, CCDC146, AMIGO2, CISD2, PRKN, NCAPG2, N4BP2, AHCY, IGDCC4, SHISAL1, GPR139, NUBPL, FASTK, JUN, SC5D, WNT7A, MSMO1, SLCO1B3, EXOSC3, RASA1, BCS1L, TCF25, TBKBP1,
STK17B, SLC35G2, ARMH3, ELMO1, TALDO1, CLCN6, MIMS1, SLC10A4, BCL2L1, UMPS, QRSL1, IFT43, ETAA1, ALDH2, STX16, MGRN1, RGS3, CENPF, NPR2, GATM, GNAT1, RHOBTB3, DLGAP4, MOBP, WNT7B,
ARSI, NGFR, TSPAN2, DYNC1I1, SNX20, C19orf38, HDAC6, ARHGEF17, GRAMD2B, ILDR1, RNF152, MYLK, RPL28, CORO1C, STX18, PNKP, ARL2, PICALM, HEPACAM, DACT1, SEMA6A, CTNNB1, METTL21A, CD55, GALNT1,
GPATCH11, RPL15, MAGEB1, TPRA1, EIF5, RADIL, OR4C3, SLC26A6, GNG11, ATP6V0E2, EXD1, ALDH1L1, CISD1, GALR1, AGFG1, NEU4, SQLE, NPC1, LGALS8, HTR7, EPB41L4A, CYP27A1, TINAG, PMP22, CNTN2,
CCDC171, PRNP, FLYWCH1, PRSS37, ACHE, PIGP, VAT1, TCTA, GPC4, GLRA2, PEX14, KHK, MEIOB, ELMOD3, RAF1, FSTL1, PPP2R2B, NHSL1, MMUT, GABARAP, GPRC5B, RSBN1L, NDUFV3, ENDOD1, GNL3L,
ATP5PF, ADAM29, HADH, DGKA, PAPPA, TP53, IL21, NR1H4, ANO4, LAMTOR4, CFDP1, PROM1, SERPINH1, DCAF11, BANF1, USO1, AURKAIP1, AGAP1, GALK1, GJB2, WBP1, MC4R, GBP3, APOOL, LRP1B,
RFK, OLFML1, SCAPER, GPX3, SCAMP5, EBF3, MARCHF8, S100PBP, NCOA7, ECH1, SHC4, MBP, C6orf118, SLC23A2, ODAD2, ATOH1, ATOX1, KDELR2, GLP1R, TMOD3, AARSD1, TSPO2, CEP70, SNX22, RPL17,
SLC16A3, SLC25A43, STK32A, MKRN2OS, PCYT2, GPR101, GNPDA2, CCN2, CDH2, MPDU1, CREB3L2, TBC1D25, SLC38A4, CREBZF, ANKRD34B, CMTM7, CAB39L, REEP1, MRPL39, PLEKHH1, GJC3, KCTD19, TRAP1, FKBP9, VTA1,
SLC2A9, ASPA, KBTBD11, PELO, ADAM28, RHOF, CCDC85A, NRG4, ZFYVE21, SLC4A8, DKK1, SCAND1, BLTP1, NTNG1, ATP11A, SELENOP, FAM174C, HMGA1, ECI2, SOX10, PLP1, CLIC4, NUP98, DAAM2, KIF2A,
IDNK, RAB29, CCSER2, NATD1, CA7, ELAVL3, SEBOX, NDUFB10, TRIM6, C1GALT1, BPIFB6, KIAA1328, ANKRD10, SCRIB, STX2, RPL18A, TMEM242, ESR2, TLE2, MMP8, FBXL4, SOX11, EIF3H, MAGED2, CYP51A1,
BAIAP3, BAMBI, PIAS2, RASGRF1, CERS3, XBP1, SLC6A15, DDX3X, GBA1, PNPO, CLN3, FRS3, OGDH, PLD2, GGN, FAM185A, ATF3, NBAS, SLC33A1, GCH1, NBR1, RPS24, SLC6A13, GNG5, ABCD4,
UPF1, CRYAB, SLC39A12, SNAP91, ZCCHC12, CLDN1, GPN3, INO80C, OS9, STAT3, OSBPL9, NOL12, VAC14, RAP1GAP, IRF8, STAB1, HINFP, CDX2, AAMP, CCNYL1, SCOC, DBI, CRELD1, SEC11C, SLC9A8,
MASP2, CPE, METTL2A, CD200, UQCRFS1, HSPA4L, CA13, ATP13A4, CBLN3, TTC1, MYH11, RBM6, ADGRV1, PLPP5, GET1, TUBB4A, ATP5F1A, ARL2BP, CCDC28B, TMPRSS12, DIP2A, TMPRSS11A, RAB22A, ATP13A5, PRMT2,
CBX5, SNRPN, JKAMP, NDUFB4, ALDH5A1, NDE1, FREY1, ESPL1, SRGAP1, ZNRD2, TNNI3, ABCC2, RPL23, TSPAN33, FTCD, RYR2, UBE3A, SLC16A10, PHF6, CLDN11, CHCHD2, WWOX, WIF1, TDRD7, UBLCP1,
ARID1A, GRXCR2, GRIK1, TMBIM1, MOGAT2, FASN, UNC5B, AP2A1, SURF1, GLYAT, ARL8A, KLK3, MTSS1, MOB3A, TH, TRHR, FOXR1, TMOD2, SAV1, JARID2, LHX5, DNAJC9, TMCC3, OLA1, SLC67A1,
COX4I2, GPHN, YTHDF3, LSM12, CERS2, RPS6KA5, ST3GAL1, IRF7, IGF2, LDHD, CALB2, TEFM, UBALD1, CDHR4, CMTM8, TPT1, LCN2, NRSN1, ASCC3, RPSA, GEMIN4, MUM1, GATA1, ETHE1, APC,
IRAG1, PRKAG2, CFAP161, DCK, GSN, NAE1, XPR1, ACSF3, FLNA, MAFG, PCDHB2, MATCAP1, GNGT1, NUDT21, RPL7A, UTP6, C1QTNF6, SLC8A3, KIF5B, BTG4, SAMHD1, ENOX2, MTHFD2L, PRR5L, SNAP47
